Organism: Rattus norvegicus
Source: PathWhiz, Enrichment Map gene sets
Note: members projected from human orthologs

Genes (8):
Gale Galk1 Galt Gck Pgm1 Ugdh Ugp2 Uxs1

Pathway: Nucleotide Sugars Metabolism
Identifier: PW000031
